cardiac myofibril
Homo sapiens, Gene Ontology annotations

A cardiac myofibril is a myofibril specific to cardiac muscle cells.

Identifier: GO:0097512
Parent terms: is a myofibril
Aspect: cellular component
Evidence codes: IDA direct assay; IEA electronic annotation; IMP mutant phenotype

Genes annotated directly (7):
- CRYAB (crystallin alpha B): located in, IEA
- DES (desmin): located in, IDA PMID:25771144
- MYBPC3 (myosin binding protein C3): located in, IDA PMID:25771144
- MYH7B (myosin heavy chain 7B): located in, IEA
- MYL2 (myosin light chain 2): located in, IDA PMID:25771144
- TNNI3 (troponin I3, cardiac type): located in, IMP PMID:25771144
- TNNT2 (troponin T2, cardiac type): located in, IDA PMID:25771144
